Disease: Klippel-Feil syndrome 3
Species: Xenopus laevis
Database: Alliance of Genome Resources disease annotations
Description: A Klippel-Feil syndrome that has material basis in heterozygous mutation in the GDF3 gene on chromosome 12p13.
Identifier: DOID:0080591
Synonyms: KFS3; Klippel-Feil syndrome 3, autosomal dominant
Parent terms: is a autosomal dominant disease; is a Klippel-Feil syndrome
Evidence codes: IEA electronic annotation

Associated genes (1):
- gdf3.S (growth differentiation factor 3 S homeolog): implicated via orthology, IEA based on GDF3 (Hsa)
